Organism: Xenopus tropicalis
Source: Alliance of Genome Resources disease annotations
Evidence codes: IEA electronic annotation

Associated genes (3):
- col1a1 (collagen, type I, alpha 1): implicated via orthology, IEA based on COL1A1 (Hsa), Col1a1 (Mmu)
- col1a2 (collagen type I alpha 2): implicated via orthology, IEA based on COL1A2 (Hsa)
- smpd3 (sphingomyelin phosphodiesterase 3): implicated via orthology, IEA based on Smpd3 (Mmu)

Disease: osteogenesis imperfecta type 2
An osteogenesis imperfecta that is characterized by bone fragility and perinatal lethality and has material basis in dominantly inherited mutations in the COL1A1 gene on chromosome 17q21.33 or the COL1A2 gene on chromosome 7q21.3.
Identifier: DOID:0110341
Synonyms: OI2; OIC; OI type 2; OI type II; osteogenesis imperfecta congenita; osteogenesis imperfecta congenita, perinatal lethal form
Parent terms: is a autosomal dominant disease; is a osteogenesis imperfecta
